Transcription factor: ZNF583 (zinc finger protein 583)
Species: Homo sapiens
Database: ChEA3 tissue library, all tissues
Content: genes co-expressed with the factor in samples of this tissue

Co-expressed genes (300):
ORC6 TRUB2 RPS3AP24 ZNF506 TSPAN10 TBC1D30 RP11-624D20.1 ABCB5 RP11-21G15.1 KRT18P35 NEK5 CHST12 GJC1 HAP1 RP1-272E8.1 UPF3B DISP2 ZNF726 DAPK2 METTL2A CEACAMP10 ZBTB8B LYPD5 AC129778.2 HCAR1
RP11-5N19.3 SLC13A4 RP11-46I8.1 ZNF70 FLT3LG MYEF2 SLC22A25 AOC4P OPHN1 GATD1 ACBD4 PMCHL1 ATP13A5 RP11-339B9.1 ZNF556 CATSPERG GOSR1 POMK RPS6KA5 RPL13AP20 YES1P1 CRPPA ZBTB8A ZNF735 MED15P9
AC005154.7 AP1M1 ZNF774 COLEC11 IGHVII-23-1 ELOCP33 KCNA1 MKRN4P TSHZ3 AP4S1 SAG CAMK1D CCNB3P1 RP5-1000K24.2 C2orf81 ERV3-1 DUSP28 AC156455.2 FFAR4 CRX CDKL5 TRIM73 AC111200.2 ZNF283 GPR155
SMAD2 ZNF486 USP8 ORC4 WDPCP ZNF670-ZNF695 ZNF791 GPX1P2 SRGAP3 FAM153CP AL354828.2 GTF2IRD2 CTD-2575K13.6 AC105339.1 USHBP1 CFAP97D1 BORCS5 GHSR TCF23 RP11-271C24.3 ANKRD36B PLEKHA5 KCNG4 FAM221A PKD2L2
L2HGDH ATP1A4 FAM169A TCEANC2 PCDHGB8P ZNF26 WTIP CCDC38 MKRN9P FOXL2NB ZNF554 GABRB1 ANKRD20A10P RP11-294O2.1 PIF1 TNPO1 ZNF713 PAAF1 ZNF445 FTLP10 PSMC1P12 FAAP24 DDX6P2 ZNF543 METTL2B
EBPL TMEM213 XPNPEP3 NOS1 ZNF793 CNKSR3 MCF2L2 CMB9-22P13.1 BCAS4 ZDHHC24 AP006285.1 AP006285.2 ZNF850 C2orf92 PSPN OPA3 ZNF891 YWHAQP5 MPV17L C9orf85 ZNF347 PLA2G15 CINP OLA1P2 RP11-307A17.2
ZNF8 RP11-347C12.3 CTB-167G5.6 MOGAT3 NPFFR1 OR13I1P NDUFA9 HELB ADAMTSL3 DOCK8-AS1 MRPS33 PDCD6IPP2 PLIN5 C15orf40 PCDHA9 RP11-331G2.6 ZNF788P PDE6A KANSL1 DMRTA2 RP11-2I17.1 NUP42 ADGRD2 OR7E94P RP5-859M6.1
MANSC1 OLA1P3 TMEM236 MGC2752 CEP41 SLC35E3 ZNF766 RP11-397G5.2 CTD-2547L16.3 INGX STRC PRCP ZNF382 TMEM266 GUSBP2 C15orf62 PLA2G4C AC012454.4 AAMDC LINC02210 ZNF169 TIMM21 RP11-111M22.2 RP11-74M13.4 HDIP1
TBC1D8B BNIP3P37 ACBD7 NCMAP RAB36 ZNF383 MIGA2 EIF3EP2 HERC2P5 IFT38 TMC1 ELOBP2 CTD-2192J16.17 TRABD2A RP11-177B4.1 HERC2P8 ZNF716 CTC-281F24.3 RP11-566K19.12 KLHL33 ZCWPW2 NOL9 TSLIG3C CCDC150 RP1-34L19.1
PCGF1 CMC2 WDR97 ODAPH CA5A LAIR1 ZNF843 ZNF527 SLC26A8 TMEM192 ZNF665 SLC9A4 XKR4 CTD-2521M24.4 SLC4A8 RSPH3 AP003068.18 XKR9 ZNF674 LHFPL5 C18orf32 ZNF320 UPB1 MPLKIP ZBTB25
NPAP1P3 SEPTIN7P2 RP11-1348G14.1 HINFP IZUMO2 SPACA7 MATN4 ACOXL TMPRSS11BNL PABPC3 SPIRE2 C12orf43 SMYD4 AC073065.3 RP13-130D24.1 RHBG PCDHA4 KCNH6 NICN1 ABCB9 ADAMTS4 PDZD7 FAR2P3 SHE CTC-484M2.1
SLC14A2 AC110926.4 AF165138.7 MAGIX RP5-1198O20.5 GTF2H2 C6orf132 RP11-286N22.8 RP11-551L14.4 ZSCAN5A DDX50P1 ASB18 SLC4A5 HMGN2P46 OR7D2 ADRA1A TSLIG1 ABCA17P ZNF442 CTD-3105H18.14 LRRC57 IL12RB1 ZNF789 ZNF397 ACTG1P9
